# low-density lipoprotein particle binding

Organism: Homo sapiens
Source: miEAA, miRPathDB GO Molecular function mature

microRNAs (1):
hsa-miR-152-3p
